GO term: inner ear development
Species: Sus scrofa
Database: Gene Ontology annotations
Description: The process whose specific outcome is the progression of the inner ear over time, from its formation to the mature structure.
Identifier: GO:0048839
Parent terms: is a animal gross anatomical part developmental process; part of ear development
Child terms with annotated genes: inner ear morphogenesis (24); otolith development (7); inner ear receptor cell differentiation (16); semicircular canal development (2); otic vesicle development (1); cochlea development (15)
Aspect: biological process
Evidence codes: IBA biological aspect of ancestor; IEA electronic annotation; ISS sequence or structural similarity

Genes annotated directly (5):
- EYA4 (EYA transcriptional coactivator and phosphatase 4): involved in, IBA
- GJB2 (gap junction protein beta 2): involved in, IBA
- KCNQ1 (potassium voltage-gated channel subfamily Q member 1): involved in, ISS; IEA
- PI4KB (phosphatidylinositol 4-kinase beta): involved in, IBA; IEA
- SOX14 (SRY-box transcription factor 14): involved in, IBA

Genes annotated directly: involved in, IEA (11):
HOXA1 JAG1 LHX3 MSX1 NEUROD1 NEUROG1 PCDH15 PTPN11 ROR1 STOX1 TIFAB

Further genes annotated to more specific terms (33):
ATP2B2, MYO3B, LOC106505595, GABRB3, TTC39C, EYA1, PAFAH1B1, OC90, SLC4A7, OTOP1, POU3F4, TSKU, EPHA4, SLC44A4, OTOL1, IFT88, SOX9, SPARC, SOBP, NECTIN1, EPHB2, LOC100515559, WHRN, LRIG3, CHD7,
MYO6, SOD1, GABRA5, CLRN2, LRIG1, PLS1, ADAM10, JAG2
